Organism: Homo sapiens
Source: miEAA, GO Annotations indirect mature

microRNAs (2):
- hsa-miR-1-3p
- hsa-miR-16-5p

microRNA set: (3R)-hydroxyacyl-CoA dehydrogenase (NAD) activity (GO:0106386)
